Transcription factor: ATF6 (activating transcription factor 6)
Species: Homo sapiens
Database: ChEA3 tissue library, colon
Content: genes co-expressed with the factor in samples of this tissue

Co-expressed genes (300):
EXOC6, ITGB1, ANKRD50, CDK17, IL6ST, BMPR2, ITGAV, USP25, SLC2A12, PRKAR1A, USP32, BMP6, GNS, LEPR, WASHC4, MTMR6, CRIM1, TBC1D4, PIEZO2, TMX3, FMNL2, EFEMP1, NTN4, SASH1, RB1,
TGFBR2, RB1CC1, MYCT1, MFAP3, EXOC5, NBAS, RASA1, FBXO28, LAMP3, RPS6KA2, RPL13AP5, ERG, RAPGEF2, PLS3, ZNF521, TRIP12, TM4SF18, ROBO4, USP13, ARHGEF28, CARD6, TMOD2, FNDC3A, CADPS2, EXOC2,
THSD1, KCTD20, ECSCR, TBX1, THBS1, ELAPOR2, CFAP97, KDR, ARHGAP31, ADAM17, TNPO1, CDH5, TXNDC5, DOCK4, AFAP1L1, MAP4K4, P4HA3, GJA1, TIE1, PDE2A, KLHL4, PDGFB, PHACTR2, ADAM10, PLXND1,
RAB3GAP2, COL4A2, ZNF697, PLSCR4, FLT4, COL4A1, KCTD12, TLR4, CNN3, SMYD2, RHOJ, SMCO3, L3MBTL3, PCDHGA9, RAI14, PODXL, ABLIM3, PLEKHA3P1, ALCAM, CDH13, HCRTR1, RP11-3J10.7, PDPN, PEAR1, ARHGEF12,
PCDHGB2, PECAM1, COPA, JAK1, TRAPPC11, FGD5, LMAN1, ESM1, MRGPRX4, PXDN, GLRB, RELN, ANGPT2, STYX, DOCK9, MTMR12, RC3H2, MRPL50P2, CASP12, SLC30A3, ELK3, GPR180, BMX, PCDHGA4, MAP7D3,
BMP2K, ART4, FBXL7, FOXC2, MYH10, GPRC5B, FTH1P15, LDB2, MYLK2, LAMA4, ARHGAP21, HOXD8, CHSY1, PRCP, RP11-1012A1.7, MANEA, ZMYM4, TMEM235, ZDHHC14, HMGN2P3, ANKRD1, CPD, SEPTIN10, NDRG4, AC112198.1,
NRP2, TOPORS, RASGRF2, SEMA3G, TPR, ABCA4, NRG3, SPHK1, GNG11, TNFAIP1, PIR, CTD-2319I12.10, MYCBP2, RYK, COPB1, ENG, HNRNPUP1, MOV10L1, RIMOC1, STARD3NL, OSGIN2, CAMSAP2, LRRC70, DIPK2B, PALM2AKAP2,
RP11-298A10.1, MACO1, BIVM-ERCC5, RAP1GDS1, NRN1, PGM2L1, NIN, TSPAN18, RAP2A, MMRN1, LRRC8A, LRRC8C, HECW2, TIPE3, BBX, QRFPR, TCF4, CSGALNACT1, ITGA2, NID1, GRB10, CYP2AC1P, DNAJC13, CDC27, PCDHGA11,
ZNF792, AL109923.1, MRC1, PROX1, OR1L8, MARCHF7, RPGR, ADGRL4, GALNT1, DEGS1, SRPK2, TGFBRAP1, ALDH1A1, FKTN, THSD4, RFC1, SYNJ1, CLIC4, WDFY3, KIF17, RANBP2, CNTNAP3P2, SHROOM4, AC073621.2, CAVIN2,
OPN1LW, MTPN, HSPG2, USO1, ASCC3, CALU, ALPK3, HHIP, CANX, MID2, BICD1, NTAN1, ZBED6, ARMCX2, DAB2, SELENON, LAMP2, PIKFYVE, NT5E, SH2B3, DENND4A, PCDH12, VIM, OTOF, TRIM44,
GIPC3, MOB1B, PRRG1, TRAPPC6B, TGFB2, ACAP2, BNIP2, TRIP11, SLC38A1, KCNIP1, SUCO, APLP2, TRIM5, GSK3B, WNK1, ZNF510, UFL1, CNTNAP1, TMX2P1, AGFG1, SRGAP2D, HEATR5B, PIK3CA, BPNT2, CYP26C1,
HIP1, ZBTB41, FZD6, MTMR9, SEC14L1, GALNT18, FYTTD1, RBMS2, CHM, ELK4, HBS1L, CCSER2, ABCA3, CDV3, RP11-611L7.2, USP48, TEK, ANXA5, MBNL2, HMGN2P15, MED13, SCYL2, TAL1, RP11-134E15.2, PHTF1
